# negative regulation of myelination

Organism: Xenopus laevis
Source: Gene Ontology annotations
Aspect: biological process
Evidence codes: ISS sequence or structural similarity

Any process that stops, prevents, or reduces the frequency, rate or extent of the formation of a myelin sheath around nerve axons.

Genes annotated directly (1):
- tmem98.L (transmembrane protein 98 L homeolog): acts upstream of or within, ISS

Identifier: GO:0031642
Synonyms: down regulation of myelination; down-regulation of myelination; downregulation of myelination
Parent terms: is a regulation of myelination; is a negative regulation of nervous system process; is a negative regulation of cellular process
Regulates: negatively regulates myelination
